# phosphotransferase activity, phosphate group as acceptor

Organism: Gallus gallus
Source: Gene Ontology annotations
Aspect: molecular function
Evidence codes: IEA electronic annotation

Catalysis of the transfer of a phosphorus-containing group from one compound (donor) to a phosphate group (acceptor).

Genes annotated directly: enables, IEA (4):
AK2, AK3, AK4, CMPK1

Further genes annotated to more specific terms (26):
AK1, ITPKA, AK9, NME6, A0A8V0XCV0, IP6K1, AK8, NME5, NME3, AK7, DTYMK, NME2, PMVK, CMPK2, NME7, NME1, PPIP5K2, ITPKC, AK5, IP6K2, NME8, UAP1, IP6K3, A0A8V1ACL2, AK6,
PPIP5K1

Identifier: GO:0016776
Parent terms: is a transferase activity, transferring phosphorus-containing groups
Child terms with annotated genes: inositol hexakisphosphate kinase activity (7); diphosphoinositol pentakisphosphate kinase activity (2); nucleoside diphosphate kinase activity (14); phosphomevalonate kinase activity (1); nucleoside triphosphate adenylate kinase activity (2); deoxynucleoside phosphate kinase activity, ATP as phosphate donor (6); nucleoside monophosphate kinase activity (12); protein serine pyrophosphorylase activity (1)
